Gene list: nptx2
Species: Homo sapiens
Database: Harmonizome dataset GeneRIF Biological Term Annotations
Description: neuronal pentraxin II. This gene encodes a member of the family of neuronal petraxins, synaptic proteins that are related to C-reactive protein. This protein is involved in excitatory synapse formation. It also plays a role in clustering of alpha-amino-3-hydroxy-5-methyl-4-isoxazolepropionic acid (AMPA)-type glutamate receptors at established synapses, resulting in non-apoptotic cell death of dopaminergic nerve cells. Up-regulation of this gene in Parkinson disease (PD) tissues suggests that the protein may be involved in the pathology of PD. [provided by RefSeq, Feb 2009] (NCBI Entrez Gene Database, 4885)
Set type: biological term
Association: gene-biological term associations from literature-supported statements describing functions of genes
Measurement: association by literature curation

Genes (2):
- NPTX2 (neuronal pentraxin 2)
- GRM1 (glutamate metabotropic receptor 1)
